Compound: medetomidine
Species: Homo sapiens
Database: DrugCentral

Targets (6):
- ADRA2C (adrenoceptor alpha 2C): pEC50 8.52; gpcr
- ADRA1D (adrenoceptor alpha 1D): pEC50 5.93; gpcr
- ADRA2A (adrenoceptor alpha 2A): pEC50 8.52; gpcr
- ADRA2B (adrenoceptor alpha 2B): pEC50 8.52; gpcr
- ADRA1B (adrenoceptor alpha 1B): pEC50 5.93; gpcr
- ADRA1A (adrenoceptor alpha 1A): pEC50 5.93; gpcr
